Organism: Gallus gallus
Source: Gene Ontology annotations
Aspect: biological process
Evidence codes: IBA biological aspect of ancestor; IEA electronic annotation; IMP mutant phenotype

Genes annotated directly (5):
- BBS12 (Bardet-Biedl syndrome 12): involved in, IBA
- SLC2A1 (solute carrier family 2 member 1): involved in, IMP PMID:25957687; IEA
- A0A8V0YC42: involved in, IBA
- SPATA7 (spermatogenesis associated 7): involved in, IBA; IEA
- BSG (basigin): involved in, IMP PMID:25957687; IEA

Genes annotated directly: involved in, IEA (15):
- NXNL2 (nucleoredoxin-like 2)
- A0A8V0YE07
- ADGRV1 (adhesion G protein-coupled receptor V1)
- USH1G (USH1 protein network component sans)
- CDHR1 (cadherin related family member 1)
- CLRN1 (clarin 1)
- CRB2 (crumbs 2, cell polarity complex component)
- USP45 (ubiquitin specific peptidase 45)
- NPHP3 (nephrocystin 3)
- CDH23 (cadherin related 23)
- USH2A (usherin)
- NXNL1 (nucleoredoxin-like 1)
- IQCB1 (IQ motif containing B1)
- PROM1 (prominin 1)
- USH1C (USH1 protein network component harmonin)

GO term: photoreceptor cell maintenance
Any process preventing the degeneration of the photoreceptor, a specialized cell type that is sensitive to light.
Identifier: GO:0045494
Parent terms: is a multicellular organismal process; part of retina homeostasis
